Disease: hepatitis A
Species: Homo sapiens
Database: Rat Genome Database disease ontology annotations
Description: A viral hepatitis that results in inflammation located in liver, has material basis in Hepatitis A virus (Hepatovirus ahepa), which is transmitted by ingestion of contaminated food or water, or transmitted by direct contact with an infected person. The infection has symptom fever, has symptom fatigue, has symptom loss of appetite, has symptom nausea, has symptom vomiting, has symptom abdominal pain, has symptom clay-colored bowel movements, has symptom joint pain, and has symptom jaundice.
Identifier: DOID:12549
Synonyms: infectious hepatitis; viral hepatitis A; viral hepatitis, type A
Parent terms: is a Enterovirus Infections; is a Human Viral Hepatitis
Evidence codes: IAGP association of genotype and phenotype; IEP expression pattern

Genes annotated directly (5):
- CTLA4 (cytotoxic T-lymphocyte associated protein 4): disease progression, IEP PMID:26347518
- ACE (angiotensin I converting enzyme): IAGP PMID:12458570
- TNF (tumor necrosis factor): IEP PMID:9047083
- PDCD1 (programmed cell death 1): disease progression, IEP PMID:26347518
- XRCC1 (X-ray repair cross complementing 1): susceptibility, IAGP PMID:22135187; IAGP PMID:29558945
